Organism: Rattus norvegicus
Source: miEAA, GO Annotations indirect mature

microRNAs (5):
- rno-miR-150-5p
- rno-miR-203a-3p
- rno-miR-29a-3p
- rno-miR-29b-3p
- rno-miR-9a-3p

microRNA set: negative regulation of blood-brain barrier permeability (GO:1905604)
